Organism: Homo sapiens
Source: ChEA3 tissue library, cervix
Content: genes co-expressed with the factor in samples of this tissue

Co-expressed genes (300):
RP11-335M9.1, FAM13C, NKX3-2, UGT2B25P, FAM133A, CYP4F27P, RP11-730B22.1, LHX9, PDX1, C6, UGT1A9, SPINK6, RP11-690C23.3, HTR2C, AC103563.7, PLA2G4A, TBX15, GABRB1, ARMCX2, REXO1L6P, CHST8, RP11-93H10.1, HMX2, VN1R46P, RP11-17M15.4,
CH17-8C20.4, RP11-241I20.1, PROC, RP11-288D15.1, FGF6, AC087350.1, GU182343.7, CHEK2P3, TRBV8-2, HSPA8P4, AC123900.2, CT47A12, OR51T1, GABRG2, CTD-2138O14.1, SLCO1B1, OR2T3, TNFRSF11B, DUX4L16, TMEM225, PRR9, CYP2A7P1, SSX8P, CCDC34, SOX1,
USP17L22, RP1-73A14.1, PITX2, AC011225.1, AC007064.29, URAD, AK3P4, RP11-463C8.5, EN1, RP3-432I18.1, NF1P6, TRIM42, CRIP3, OR10H2, RP11-434H6.2, OR52B4, RP11-144O23.8, RP11-411B10.4, RP4-680D5.4, SPATA31E3P, NELL2, GSTA7P, RP11-395G17.1, OR2T35, TSPAN3,
NXPH2, RP11-686D22.10, SNX12, C5orf46, DPY19L2P4, ROBO2, RP11-589B3.7, RP11-1267H10.2, SSTR1, CDKN2C, ACAT2, RP11-485O14.1, RBISP1, ERVV-1, USP17L9P, IGSF10, MFAP2, CTBP2P6, GRM8, EPHA6, CTB-95B16.1, NMU, CTC-295J13.3, GS1-594A7.5, TSPY5P,
KB-67B5.12, CACNA2D1, PCDHAC2, RP5-1003J2.4, GARIN3, RP11-320J16.1, ADAD1, RP11-347H15.3, SPATA31D1, AKR1C7P, RP11-101B14.1, AC124312.1, AKR1C2, RP4-614C10.3, LDOC1, AP000859.4, DAZ4, DEFB117, DEFB128, E2F6P2, IGLVIV-64, NDUFA5P7, OR10K1, OR12D1, OR2Y1,
OR7E85P, RP11-12N13.2, RP11-483E23.3, SLC9B1P1, UBE2DNL, CTB-164L20.1, TNFRSF19, RP11-583F24.3, LCE2B, PSAT1P4, FAM47B, SSTR4, OR4N5, TAAR6, TRGJP1, RP11-81M19.1, TSPY2, OR2M5, GPR139, UGT1A8, SCGB1D1, AC022153.1, TRIM16L, KLHL1, RP11-474L11.3,
NF1P1, OR1E1, RP11-348H3.4, AC092170.1, RP11-237P21.1, GNL2P1, RP11-144M17.1, KRTAP10-3, RP11-505O17.1, OR5J2, PRDM13, DLX5, OR4C5, KB-1183D5.16, COL4A4, RP11-963H1.1, STAC2, SOX14, OR13G1, CTD-2049O17.1, PTX4, COL4A3, TRIM64, TUB, PCDH8P1,
OR51L1, RBMY2TP, RP11-296C13.1, RP11-325K19.6, SNRPGP20, GSTA2, AC092162.2, CTC-436K13.4, LLNLF-136C3.1, AC009518.3, EDIL3, PHB1P17, RP11-368E13.1, SNRPCP8, OR2M3, XKRX, ENSAP3, AF003529.2, OR5H15, NF1P11, RPL18AP17, ADAMTS3, RP11-421K23.1, GTF2IP8, RP11-702C7.1,
OR5L2, NEK4P2, TRIM77BP, AC108032.1, RP1-292L20.2, SPAM1, RP11-493L12.6, MTND3P25, RP4-725G10.4, TSSK5P, OR8B3, PMVK, OR1E2, TRBV25OR9-2, MTCYBP29, DDX39BP2, SPINK13, RP5-905H7.7, RP11-361F15.5, RHOA, FDPS, MEGF9, ANO3, PDCL3P1, PSKH2,
IGFL3, TMEM74, GSTA11P, B4GALT1, AKR1C3, ZNF385B, FOXO4, CNR1, COX4I1P2, EPHX1, SPATA31A3, NQO1, NDUFA3P1, COL5A1, RP11-143E21.1, HMGCLL1, ANXA10, SLC4A4, RP11-56P9.5, AC093850.1, NKAIN3, AC068831.17, USP17L14P, EMP3, STAC,
SCARA3, RP11-511P7.4, RP1-85D24.1, CABP2, FRAS1, SNRPCP1, PABPC4L, RP11-579O24.1, MCRIP2P2, RP1-85D24.3, RP11-989E6.11, KLHL13, RP1-62D2.4, RP11-393K19.1, C16orf78, DPY19L1, FAM90A23, PGRMC2, SCD, H2AZ2, OR9Q2, VN2R3P, WDR72, HMX3, RP3-407E4.2,
RP11-599B13.6, IGLV3-17, ZAR1, LMO1, SCX, OR4X1, USP17L6P, TRAJ44, SHISA3, SLC35D3, GNAT2, TMEM97, PDE3A, RP11-405F3.2, BX842568.4, FSCB, MOS, KRT71, TUSC1, NF1P9, ACKR3, LRFN2, ACTR3BP3, RP11-744J10.2, RP11-501C14.7

Transcription factor: CPXCR1 (CPX chromosome region candidate 1)
